Gene set: subclinical
Species: Homo sapiens
Database: Harmonizome dataset GeneRIF Biological Term Annotations
Set type: biological term
Association: gene-biological term associations from literature-supported statements describing functions of genes
Measurement: association by literature curation

Genes (130):
- ADIPOQ (adiponectin, C1Q and collagen domain containing)
- SERPINA12 (serpin family A member 12)
- LTA4H (leukotriene A4 hydrolase)
- LMNA (lamin A/C)
- MET (MET proto-oncogene, receptor tyrosine kinase)
- KL (klotho)
- ATP7B (ATPase copper transporting beta)
- LCAT (lecithin-cholesterol acyltransferase)
- EPO (erythropoietin)
- NR3C1 (nuclear receptor subfamily 3 group C member 1)
- MDK (midkine)
- ACE (angiotensin I converting enzyme)
- MTHFR (methylenetetrahydrofolate reductase)
- SFTPC (surfactant protein C)
- CCL16 (C-C motif chemokine ligand 16)
- IRS1 (insulin receptor substrate 1)
- LDLR (low density lipoprotein receptor)
- SELL (selectin L)
- LEP (leptin)
- IL33 (interleukin 33)
- AGER (advanced glycosylation end-product specific receptor)
- GJB2 (gap junction protein beta 2)
- SERPINE1 (serpin family E member 1)
- LCN2 (lipocalin 2)
- PDE8B (phosphodiesterase 8B)
- RELA (RELA proto-oncogene, NF-kB subunit)
- SELENOS (selenoprotein S)
- CDKN2B-AS1 (CDKN2B and CDKN2A antisense cis and trans regulatory RNA 1)
- HMGB1 (high mobility group box 1)
- NAMPT (nicotinamide phosphoribosyltransferase)
- CST3 (cystatin C)
- SCARB1 (scavenger receptor class B member 1)
- NUCB2 (nucleobindin 2)
- RETN (resistin)
- SCN5A (sodium voltage-gated channel alpha subunit 5)
- CD40LG (CD40 ligand)
- PTX3 (pentraxin 3)
- SERPINA1 (serpin family A member 1)
- RBP4 (retinol binding protein 4)
- IL23A (interleukin 23 subunit alpha)
- FCGR2A (Fc gamma receptor IIa)
- TPO (thyroid peroxidase)
- SAA1 (serum amyloid A1)
- OPA1 (OPA1 mitochondrial dynamin like GTPase)
- IMPDH1 (inosine monophosphate dehydrogenase 1)
- MECP2 (methyl-CpG binding protein 2)
- PTGS2 (prostaglandin-endoperoxide synthase 2)
- F5 (coagulation factor V)
- VEGFA (vascular endothelial growth factor A)
- LGALS2 (galectin 2)
- CXCL5 (C-X-C motif chemokine ligand 5)
- CYP17A1 (cytochrome P450 family 17 subfamily A member 1)
- HBA1 (hemoglobin subunit alpha 1)
- S100A12 (S100 calcium binding protein A12)
- ADM (adrenomedullin)
- MITF (melanocyte inducing transcription factor)
- NEWENTRY
- SERPINB9 (serpin family B member 9)
- CYP2C19 (cytochrome P450 family 2 subfamily C member 19)
- LTA (lymphotoxin alpha)
- IL10 (interleukin 10)
- TNFRSF11B (TNF receptor superfamily member 11b)
- TUBB3 (tubulin beta 3 class III)
- MGP (matrix Gla protein)
- IL18 (interleukin 18)
- KCNJ11 (potassium inwardly rectifying channel subfamily J member 11)
- KCNQ2 (potassium voltage-gated channel subfamily Q member 2)
- CYP11B2 (cytochrome P450 family 11 subfamily B member 2)
- IL17A (interleukin 17A)
- TNFRSF1A (TNF receptor superfamily member 1A)
- TPSAB1 (tryptase alpha/beta 1)
- ABCA3 (ATP binding cassette subfamily A member 3)
- FGF23 (fibroblast growth factor 23)
- CDKN2B (cyclin dependent kinase inhibitor 2B)
- BEST1 (bestrophin 1)
- CRP (C-reactive protein)
- LRRK2 (leucine rich repeat kinase 2)
- IGF1 (insulin like growth factor 1)
- CYP3A5 (cytochrome P450 family 3 subfamily A member 5)
- CYP2C9 (cytochrome P450 family 2 subfamily C member 9)
- PON1 (paraoxonase 1)
- CD36 (CD36 molecule (CD36 blood group))
- ANXA5 (annexin A5)
- TGFB1 (transforming growth factor beta 1)
- CCR2 (C-C motif chemokine receptor 2)
- RARRES2 (retinoic acid receptor responder 2)
- CETP (cholesteryl ester transfer protein)
- DPP4 (dipeptidyl peptidase 4)
- IL6 (interleukin 6)
- TIMP3 (TIMP metallopeptidase inhibitor 3)
- PINK1 (PTEN induced kinase 1)
- RYR3 (ryanodine receptor 3)
- DHCR7 (7-dehydrocholesterol reductase)
- TREM1 (triggering receptor expressed on myeloid cells 1)
- THBS1 (thrombospondin 1)
- CD14 (CD14 molecule)
- PLA2G7 (phospholipase A2 group VII)
- GJA4 (gap junction protein alpha 4)
- ST2 (suppression of tumorigenicity 2)
- VWF (von Willebrand factor)
- SLC5A7 (solute carrier family 5 member 7)
- FABP4 (fatty acid binding protein 4)
- PKP3 (plakophilin 3)
- EDN1 (endothelin 1)
- CXCL10 (C-X-C motif chemokine ligand 10)
- LILRB1 (leukocyte immunoglobulin like receptor B1)
- CYBA (cytochrome b-245 alpha chain)
- C3 (complement C3)
- CYP11B1 (cytochrome P450 family 11 subfamily B member 1)
- PLAU (plasminogen activator, urokinase)
- APOC3 (apolipoprotein C3)
- MMP8 (matrix metallopeptidase 8)
- NPPB (natriuretic peptide B)
- APOB (apolipoprotein B)
- TNF (tumor necrosis factor)
- PLAUR (plasminogen activator, urokinase receptor)
- IRS2 (insulin receptor substrate 2)
- SIRT1 (sirtuin 1)
- TSHR (thyroid stimulating hormone receptor)
- LIPC (lipase C, hepatic type)
- EPHX2 (epoxide hydrolase 2)
- MMP9 (matrix metallopeptidase 9)
- CCL2 (C-C motif chemokine ligand 2)
- ZC3HC1 (zinc finger C3HC-type containing 1)
- PAX8 (paired box 8)
- CPB2 (carboxypeptidase B2)
- HGF (hepatocyte growth factor)
- CXCL9 (C-X-C motif chemokine ligand 9)
- HSD11B2 (hydroxysteroid 11-beta dehydrogenase 2)
- CDKN2A (cyclin dependent kinase inhibitor 2A)
